Organism: Homo sapiens
Source: Gene Ontology annotations
Aspect: biological process
Evidence codes: IEA electronic annotation; ISS sequence or structural similarity

Genes annotated directly (1):
- KDM2B (lysine demethylase 2B): involved in, ISS; IEA

GO term: midbrain-hindbrain boundary morphogenesis
The process in which the anatomical structure of the midbrain-hindbrain boundary is generated and organized. The midbrain-hindbrain domain of the embryonic brain is comprised of the mesencephalic vesicle and the first rhombencephalic vesicle at early somitogenesis stages. An organizing center at the boundary patterns the midbrain and hindbrain primordia of the neural plate.
Identifier: GO:0021555
Synonyms: isthmus morphogenesis; MHB morphogenesis
Parent terms: is a embryonic morphogenesis; part of midbrain-hindbrain boundary development
